POC5 (Homo sapiens): relations recorded in curated interaction databases

POC5 interacts with AARSD1 (IntAct/BioGRID) [PMID 28514442, 33961781]; ABCE1 (IntAct/BioGRID) [PMID 26638075]; ACBD3 (IntAct) [PMID 30845169]; ACTN4 (IntAct) [PMID 35709258]; AGK (IntAct/BioGRID) [PMID 26638075]; AKAP9 (IntAct) [PMID 35709258]; AKIP1 (IntAct/BioGRID) [PMID 26638075]; ALMS1 (IntAct/BioGRID) [PMID 26638075, 35709258]; ANAPC2 (BioGRID) [PMID 34079125]; ANXA2 (IntAct) [PMID 30845169]; ANXA5 (IntAct) [PMID 30845169]; AP2B1 (IntAct) [PMID 35709258]; ARGLU1 (IntAct) [PMID 35709258]; ARL6IP4 (IntAct) [PMID 35709258]; ARSB (IntAct) [PMID 35709258]; ATAD3A (IntAct/BioGRID) [PMID 26638075]; ATG16L1 (BioGRID) [PMID 37689310]; ATP5MG (IntAct/BioGRID) [PMID 26638075]; AZGP1 (IntAct) [PMID 30845169]; BAG2 (BioGRID) [PMID 33961781]; BASP1 (IntAct) [PMID 35709258]; BCLAF1 (IntAct) [PMID 35709258]; BICD1 (BioGRID) [PMID 28718761]; BICD2 (BioGRID) [PMID 28718761]; C1orf35 (IntAct) [PMID 35709258].
POC5 interacts with CALM1 (IntAct/BioGRID) [PMID 32296183]; CALM2 (IntAct/BioGRID) [PMID 32296183, 35709258]; CALM3 (IntAct/BioGRID) [PMID 32296183]; CALML3 (IntAct/BioGRID) [PMID 28514442, 30845169, 33961781]; CALML5 (IntAct/BioGRID) [PMID 28514442, 30845169, 33961781]; CAPZA2 (IntAct) [PMID 35709258]; CCDC138 (IntAct/BioGRID) [PMID 26638075]; CCDC14 (IntAct/BioGRID) [PMID 26638075]; CCDC18 (IntAct/BioGRID) [PMID 26638075]; CDC14A (IntAct/BioGRID) [PMID 27880917]; CEP120 (IntAct) [PMID 35709258]; CEP128 (IntAct/BioGRID) [PMID 26638075, 35709258]; CEP131 (IntAct/BioGRID) [PMID 26638075]; CEP135 (IntAct) [PMID 35709258]; CEP152 (IntAct/BioGRID) [PMID 26638075]; CEP192 (IntAct/BioGRID) [PMID 26638075]; CEP250 (IntAct) [PMID 35709258]; CEP290 (IntAct) [PMID 30845169]; CEP63 (IntAct) [PMID 35709258]; CEP68 (IntAct) [PMID 35709258]; CEP72 (IntAct/BioGRID) [PMID 26638075]; CERT1 (IntAct) [PMID 30845169]; CETN1 (IntAct/BioGRID) [PMID 25416956, 28514442, 29892012, 31515488, 32296183, 33961781]; CETN2 (IntAct/BioGRID) [PMID 25416956, 26638075, 28514442, 29892012, 31515488, 32296183 and 3 more]; CETN3 (IntAct/BioGRID) [PMID 25416956, 26638075, 27107012, 28514442, 29892012, 31515488 and 4 more].
POC5 interacts with CHTOP (IntAct/BioGRID) [PMID 26638075]; CKAP5 (IntAct) [PMID 30845169]; CLP1 (IntAct) [PMID 35709258]; CLTC (IntAct/BioGRID) [PMID 26638075]; CORO1C (IntAct) [PMID 35709258]; CPA4 (IntAct/BioGRID) [PMID 28514442]; CPVL (IntAct) [PMID 35709258]; CROCC (IntAct) [PMID 35709258]; CSK (IntAct) [PMID 35709258]; CSPP1 (IntAct/BioGRID) [PMID 26638075]; CSTA (IntAct) [PMID 30845169]; CTSC (IntAct) [PMID 35709258]; CTSH (IntAct/BioGRID) [PMID 28514442, 33961781]; DBT (IntAct) [PMID 35709258]; DCD (IntAct) [PMID 35709258]; DCX (IntAct) [PMID 35709258]; DDOST (IntAct/BioGRID) [PMID 26638075]; DDX17 (IntAct) [PMID 35709258]; DDX41 (IntAct) [PMID 35709258]; DDX47 (IntAct/BioGRID) [PMID 26638075]; DHX15 (IntAct) [PMID 35709258]; DHX9 (IntAct) [PMID 35709258]; DLAT (IntAct) [PMID 35709258]; DLD (IntAct) [PMID 35709258]; DLST (IntAct) [PMID 35709258].
POC5 interacts with DNAJB6 (IntAct) [PMID 35709258]; DSC1 (IntAct) [PMID 30845169]; DSC3 (IntAct) [PMID 30845169]; DSP (IntAct) [PMID 30845169]; DYNC1H1 (IntAct/BioGRID) [PMID 26638075]; EFTUD2 (IntAct) [PMID 35709258]; EHD4 (IntAct) [PMID 30845169]; EIF4A3 (IntAct) [PMID 35709258]; ELAVL1 (IntAct) [PMID 35709258]; ELAVL2 (IntAct) [PMID 35709258]; EPDR1 (IntAct) [PMID 35709258]; EPPK1 (IntAct/BioGRID) [PMID 26638075, 30845169]; ERH (IntAct) [PMID 35709258]; FAM161A (IntAct/BioGRID) [PMID 25416956, 26638075, 29892012, 31515488, 32296183]; FBL (IntAct) [PMID 35709258]; FHIP2A (IntAct/BioGRID) [PMID 28514442, 33961781]; FLNA (IntAct) [PMID 35709258]; FMR1 (IntAct) [PMID 35709258]; FTH1 (IntAct) [PMID 35709258]; FTL (IntAct) [PMID 35709258]; FUBP1 (IntAct) [PMID 30845169]; FXR1 (IntAct) [PMID 35709258]; FXR2 (IntAct) [PMID 35709258]; GARS1 (IntAct/BioGRID) [PMID 26638075]; GFPT1 (IntAct/BioGRID) [PMID 26638075].
POC5 interacts with GGH (IntAct) [PMID 35709258]; GLB1 (IntAct) [PMID 35709258]; GM2A (IntAct/BioGRID) [PMID 28514442, 33961781]; GNAI2 (IntAct) [PMID 35709258]; GNS (IntAct) [PMID 35709258]; H1-10 (IntAct) [PMID 35709258]; H1-2 (IntAct) [PMID 35709258]; HAUS1 (IntAct/BioGRID) [PMID 26638075]; HAUS2 (IntAct/BioGRID) [PMID 26638075]; HAUS3 (IntAct/BioGRID) [PMID 26638075]; HAUS4 (IntAct/BioGRID) [PMID 26638075]; HAUS5 (IntAct/BioGRID) [PMID 26638075]; HAUS6 (IntAct/BioGRID) [PMID 26638075]; HAUS7 (IntAct/BioGRID) [PMID 26638075]; HAUS8 (IntAct/BioGRID) [PMID 26638075]; HEXB (IntAct) [PMID 35709258]; HNRNPA0 (IntAct) [PMID 35709258]; HNRNPA3 (IntAct) [PMID 35709258]; HNRNPH3 (IntAct) [PMID 35709258]; HNRNPM (IntAct) [PMID 35709258]; HNRNPR (IntAct) [PMID 35709258]; HNRNPU (IntAct) [PMID 35709258]; HOOK2 (IntAct/BioGRID) [PMID 28514442, 33961781]; HSPA1A (BioGRID) [PMID 33961781]; HSPA1B (BioGRID) [PMID 33961781].
POC5 interacts with HSPA7 (BioGRID) [PMID 33961781]; HSPA9 (IntAct) [PMID 35709258]; HSPB1 (IntAct) [PMID 32814053]; IARS2 (IntAct/BioGRID) [PMID 26638075]; IDH3B (IntAct/BioGRID) [PMID 26638075]; IDS (IntAct) [PMID 30845169]; IGF2BP1 (IntAct) [PMID 35709258]; IGF2BP2 (IntAct) [PMID 35709258]; IGF2BP3 (IntAct) [PMID 35709258]; ILF3 (IntAct) [PMID 35709258]; INA (IntAct) [PMID 35709258]; IPO8 (IntAct/BioGRID) [PMID 26638075]; KCNE3 (BioGRID) [PMID 33961781]; KDELR2 (IntAct/BioGRID) [PMID 26638075]; KGD4 (IntAct) [PMID 35709258]; KIAA0753 (IntAct/BioGRID) [PMID 24613305, 26638075]; KIAA1671 (IntAct/BioGRID) [PMID 26638075]; KIF1B (IntAct) [PMID 32814053]; KLC4 (IntAct) [PMID 30845169]; KRT17 (IntAct) [PMID 30845169]; LACRT (IntAct) [PMID 30845169]; LGALS3 (IntAct) [PMID 30845169]; LGALS3BP (IntAct) [PMID 30845169]; LGALS7 (IntAct) [PMID 30845169]; LGALS7B (IntAct) [PMID 30845169].
POC5 interacts with LTV1 (IntAct) [PMID 35709258]; LUC7L3 (IntAct) [PMID 35709258]; MAP2K1 (IntAct/BioGRID) [PMID 26638075]; MATR3 (IntAct) [PMID 35709258]; MBD3 (IntAct) [PMID 35709258]; MCM2 (IntAct/BioGRID) [PMID 26638075]; MED4 (IntAct/BioGRID) [PMID 26638075]; MIB1 (IntAct/BioGRID) [PMID 26638075]; MPHOSPH9 (IntAct/BioGRID) [PMID 26638075]; MTA1 (IntAct) [PMID 35709258]; MTA2 (IntAct) [PMID 35709258]; MYH10 (IntAct) [PMID 35709258]; MYH9 (IntAct) [PMID 30845169, 35709258]; MYO18A (IntAct) [PMID 35709258]; MYO1B (IntAct) [PMID 35709258]; MYO5A (IntAct) [PMID 35709258]; NAA15 (IntAct/BioGRID) [PMID 26638075]; NARS1 (IntAct) [PMID 30845169]; NEFL (IntAct) [PMID 35709258]; NEFM (IntAct) [PMID 35709258]; NES (IntAct) [PMID 35709258]; NIN (IntAct/BioGRID) [PMID 26638075]; NOP56 (IntAct) [PMID 35709258]; NOP58 (IntAct) [PMID 30845169, 35709258]; NPM1 (IntAct) [PMID 35709258].
POC5 interacts with NXF1 (IntAct) [PMID 30845169]; ODF2 (IntAct) [PMID 35709258]; OFD1 (IntAct/BioGRID) [PMID 26638075]; OGDH (IntAct) [PMID 35709258]; PABPC4 (IntAct) [PMID 35709258]; PANX1 (IntAct) [PMID 35709258]; PCF11 (IntAct) [PMID 35709258]; PCM1 (IntAct/BioGRID) [PMID 26638075]; PCNT (IntAct) [PMID 35709258]; PDHA1 (IntAct) [PMID 35709258]; PDHB (IntAct) [PMID 35709258]; PDHX (IntAct) [PMID 35709258]; PDIA4 (IntAct) [PMID 30845169]; PGAM5 (IntAct) [PMID 35709258]; PIBF1 (IntAct/BioGRID) [PMID 26638075]; PIP (IntAct) [PMID 35709258]; PKP1 (IntAct) [PMID 30845169]; PLEC (IntAct) [PMID 30845169]; PNN (IntAct) [PMID 35709258]; POC1A (IntAct/BioGRID) [PMID 26638075]; POC1B (IntAct/BioGRID) [PMID 26638075, 37689310]; POF1B (IntAct) [PMID 30845169]; PRCP (IntAct) [PMID 35709258]; PRDX2 (IntAct) [PMID 35709258]; PRKACA (IntAct/BioGRID) [PMID 26638075].
POC5 interacts with PRKAR2A (IntAct) [PMID 35709258]; PRKAR2B (IntAct) [PMID 35709258]; PRNP (BioGRID) [PMID 36543142]; PRP4K (IntAct) [PMID 35709258]; PRPF8 (IntAct) [PMID 35709258]; PRPS1 (IntAct/BioGRID) [PMID 26638075]; PSMD14 (IntAct/BioGRID) [PMID 26638075]; PTGES3L-AARSD1 (IntAct/BioGRID) [PMID 28514442, 33961781]; PUF60 (IntAct) [PMID 35709258]; RAB10 (IntAct) [PMID 35709258]; RAB11FIP4 (IntAct) [PMID 30845169]; RAB2A (IntAct/BioGRID) [PMID 26638075]; RAB8A (IntAct/BioGRID) [PMID 26638075]; RALY (IntAct) [PMID 35709258]; RBM25 (IntAct) [PMID 35709258]; RBM39 (IntAct) [PMID 35709258]; RBM8A (IntAct) [PMID 35709258]; RCN2 (IntAct) [PMID 35709258]; RET (BioGRID) [PMID 26638075]; RIMKLB (IntAct) [PMID 35709258]; RNF11 (IntAct) [PMID 32814053]; RNF214 (BioGRID) [PMID 29395067]; RP9 (IntAct) [PMID 35709258]; RPL10A (IntAct) [PMID 35709258]; RPL11 (IntAct) [PMID 35709258].
POC5 interacts with RPL12 (IntAct) [PMID 35709258]; RPL13A (IntAct) [PMID 35709258]; RPL14 (IntAct) [PMID 35709258]; RPL17 (IntAct) [PMID 35709258]; RPL18 (IntAct) [PMID 35709258]; RPL23A (IntAct) [PMID 35709258]; RPL24 (IntAct) [PMID 35709258]; RPL27 (IntAct) [PMID 35709258]; RPL3 (IntAct) [PMID 35709258]; RPL30 (IntAct) [PMID 35709258]; RPL4 (IntAct) [PMID 35709258]; RPL6 (IntAct) [PMID 35709258]; RPL7 (IntAct) [PMID 35709258]; RPL7A (IntAct) [PMID 35709258]; RPL8 (IntAct) [PMID 35709258]; RPLP1 (IntAct) [PMID 35709258]; RPLP2 (IntAct) [PMID 35709258]; RPS2 (IntAct) [PMID 35709258]; RPS20 (IntAct) [PMID 35709258]; RPS23 (IntAct) [PMID 35709258]; RPS24 (IntAct) [PMID 35709258]; RPS3 (IntAct) [PMID 35709258]; RPS6 (IntAct) [PMID 35709258]; RPS7 (IntAct) [PMID 35709258]; RPS8 (IntAct) [PMID 35709258].
POC5 interacts with RUNX2 (IntAct) [PMID 30845169]; SAP18 (IntAct) [PMID 35709258]; SBSN (IntAct) [PMID 30845169]; SDHC (IntAct/BioGRID) [PMID 26638075]; SEPTIN9 (IntAct) [PMID 30845169]; SF3A3 (IntAct) [PMID 35709258]; SLIT2 (IntAct) [PMID 35709258]; SNRNP200 (IntAct) [PMID 35709258]; SNRPD3 (IntAct) [PMID 35709258]; SNU13 (IntAct) [PMID 35709258]; SON (IntAct) [PMID 35709258]; SPTAN1 (IntAct) [PMID 35709258]; SPTBN1 (IntAct) [PMID 35709258]; SRRM2 (IntAct) [PMID 35709258]; SRSF1 (IntAct) [PMID 35709258]; SRSF2 (IntAct/BioGRID) [PMID 26638075]; SRSF7 (IntAct) [PMID 35709258]; SSB (IntAct) [PMID 35709258]; SSBP1 (IntAct) [PMID 35709258]; SSX2IP (IntAct/BioGRID) [PMID 26638075]; SYNCRIP (IntAct) [PMID 35709258]; TALDO1 (IntAct/BioGRID) [PMID 26638075]; TDRD3 (BioGRID) [PMID 29395067]; TFRC (IntAct/BioGRID) [PMID 26638075]; THRAP3 (IntAct) [PMID 35709258].
POC5 interacts with TJP1 (IntAct) [PMID 35709258]; TMPO (IntAct) [PMID 35709258]; TNFRSF1B (BioGRID) [PMID 33961781]; TPM3 (IntAct) [PMID 35709258]; TRA2B (IntAct) [PMID 35709258]; TRIM11 (BioGRID) [PMID 34767673]; TRIM21 (IntAct) [PMID 35709258]; TRIM27 (IntAct) [PMID 35709258]; TTLL12 (IntAct/BioGRID) [PMID 26638075]; TUBA1B (IntAct) [PMID 30845169]; TUBA4A (IntAct) [PMID 30845169]; TUBB (IntAct) [PMID 30845169]; TYMS (IntAct/BioGRID) [PMID 26638075]; U2AF2 (IntAct) [PMID 35709258]; UGDH (IntAct) [PMID 35709258]; UPF1 (IntAct) [PMID 35709258]; UQCRC1 (IntAct/BioGRID) [PMID 26638075]; USP39 (IntAct) [PMID 30845169]; VARS1 (IntAct/BioGRID) [PMID 26638075]; XPO1 (BioGRID) [PMID 26673895]; XRCC6 (IntAct) [PMID 35709258]; YBX1 (IntAct) [PMID 35709258]; ZBTB2 (IntAct) [PMID 35709258]; ZBTB25 (IntAct) [PMID 35709258]; ZBTB9 (IntAct) [PMID 35709258].
POC5 interacts with ZNF639 (IntAct) [PMID 35709258]; ZYX (BioGRID) [PMID 34079125].